# HOXB13 26457646 ChIP-Seq LNCaP Human Prostate Carcinoma

Organism: Homo sapiens
Source: Enrichr library ChEA 2022
Set type: target genes near binding peaks of a transcription factor in ChIP experiments
Resource: https://maayanlab.cloud/chea3/

Genes (1424):
STXBP3, UBE2C, FAM169A, CA1, PADI1, ABCB8, KAT7, MGST3, SF3B5, MIEF2, GLS, KCMF1, ABAT, RBL2, ETFBKMT, PPM1A, KANSL3, ANKRD29, MYO6, TMT1A, NAPG, MKRN3, PCBP3, SLC51A, ACACA,
FREM1, NMI, ENDOG, NUDT3, PCOLCE2, SLC5A11, HOXC6, ZNF687, EFCAB6, PRPS1, CEP192, KRT4, TACSTD2, RASSF3, COX7B, ITIH5, RPE65, OTOR, GGH, FRK, WNK1, IL22RA2, STARD3NL, SLC17A5, SLC9A8,
PES1, CD55, ADCY3, ZNF790, EPAS1, STIP1, SENP2, LONRF1, CAAP1, BCAR3, DPP4, SRSF6, PAK6, LOC728743, DAAM1, CD320, IKZF3, STC1, IMP4, SHLD1, AGAP3, ZSCAN30, DMXL2, HOXA6, ATP6V1G1,
DUSP5, SEPTIN10, TRIP10, ST6GALNAC1, ACADM, MLLT10, EIF4EBP1, GC, IFT43, MAP2K5, LRBA, AP4E1, USP54, ZNF586, ZKSCAN3, RHOT1, KMT2A, ZNF571, NUDT5, FLG2, GPBP1, GIMAP2, INTS6L, CCDC6, AOPEP,
RCOR3, DNAAF3, ARHGEF26, FTO, COG5, LRP10, HEATR6, DEFB132, KIAA0319L, TRIOBP, NT5C2, ABTB2, CDK19, LIPH, GAPVD1, NFE2L2, GTPBP3, STON2, TMC1, LGALS8, USE1, TRDN, BPNT1, ATP2C1, PHF8,
SLC29A1, DNAH8, DDX47, ZNF251, NOCT, SSBP3, ANO4, SIPA1L1, GTSF1L, PPP6R1, KTI12, SVIL, EMC4, RAB33B, ZC4H2, TIMM10, HSPB1, TSPAN14, SLC16A14, CHD3, YIPF4, RIOK2, CTDSPL2, CCDC17, TMEM126B,
CDC25B, PPME1, PLPP5, KRT36, CA8, DEDD, IFT27, TACC2, ZNF274, UFSP2, SCLT1, NEDD4, PALM, SCTR, GFM2, F8, SKAP2, HEPACAM2, SUGT1, HK1, NHEJ1, PDE6A, MAP7D2, YTHDF1, OGA,
AGXT, RAB23, RTKN2, MAP3K19, TRIM2, ACTR1A, NT5C, BRD4, SPPL2A, TBX15, TRMT1, GMFB, MS4A12, VPS35L, RNF38, SLC7A11, UXS1, CYCS, ABCC12, KDSR, NRM, FNBP4, PALLD, DSE, TMED10,
ASF1A, SIM2, PTGR2, AFF3, SYNE3, DLAT, ACVR2A, COG4, KLHL41, ZBTB38, KLK13, FAM107B, CLEC1A, GALNT7, OXR1, VNN2, QSER1, N4BP2, ZMAT2, TAB3, SCAF11, SECISBP2, RPL27, EPS15, SLCO1A2,
RAD9A, RBBP6, VWA3A, ATP2A2, DAB1, ZNF132, DTL, RPS6, CA13, KCTD3, PRKACB, ZNF24, CANX, WDR73, SLMAP, TRIP4, RNF145, RFESD, PTGR1, RPAP1, TM7SF3, SLC26A7, GRAMD1C, PIP4P1, PLEKHS1,
NRDC, TMPRSS3, CFAP69, TRPM2, SNX16, RFX1, DDX41, TNFRSF10B, PRKAG2, PRR14, RCC1L, DNAJC16, INHBA, RPRD1B, HELLS, PLEKHM3, AKAP8, SMAD6, GMPS, CDK5RAP1, GTF2B, MAP4K5, ZBTB20, HBS1L, CACNA1A,
WDR89, POU1F1, ZNF429, SLX4IP, ATP9A, COL14A1, PHKA2, NUP42, TSGA10, SPDL1, TTLL6, TRMT11, GASK1B, GLYATL1, RPN2, AMTN, HMGCS2, OCLN, DDHD1, UGGT2, ZFR, H2AC21, NAALADL2, PI4KB, NSD2,
APBB1, EPB41L4A, ZNF565, DNASE2B, KDM5B, ALDH1A2, TEDC1, MON1B, ZNF789, EIF4A2, CTXN3, EIF1AY, DCAF11, TASOR, SLC25A26, PIP5K1B, RPS6KA5, RND3, RPL29, SHBG, HMGXB4, ATXN1, PRAG1, GPATCH3, KIF14,
ALG9, CTH, SLC60A1, FAM135A, PCSK5, UBXN1, SIRT4, RFTN1, CREB3L4, CYP3A43, GPR107, HMG20A, TSLIG3A, DNAJC12, TP53TG5, GALNT10, CD177, PRKCI, HSPA4, GPR19, PACRG, NICN1, MFSD12, FSHB, PPP2R3C,
TMCC1, CNTRL, ZMYND10, STRN, TMEM248, TMPRSS11F, QRFP, ARHGAP32, ANKRD28, RUFY3, THRB, VIPAS39, SMG6, FRAS1, RGS3, ILF2, TANC1, TRIB1, GFRA3, ATF6B, HEXIM2, USO1, HOXC9, TEPSIN, IKBKB,
SIKE1, NDST4, SYCP3, LMNTD1, CEP162, TOMM40L, PLOD3, REP15, LCP1, PALB2, ARID2, CDC14A, ARAP2, SERPIND1, SIN3B, ZNF350, TTI2, TBX4, RSRC2, OS9, PIGM, SLC7A2, SNCA, HADH, RYR2,
DCLRE1C, MKKS, RPS5, BDNF, OSGEPL1, SPAG6, SLC38A9, EIF3D, ZNF22, PAPLN, TSPAN8, DYM, CEP128, RDH11, MRPL58, DLL3, SPNS1, COQ5, G2E3, CNNM2, TNRC18, CWF19L2, RNF6, RPL3, ALG14,
PTH, CATSPERB, CPVL, PDE4D, DAOA, TSPAN12, SBNO1, SLC25A37, OTUB2, EXD2, CRYZ, KIF21A, SPATA20, TSC1, GRB14, PPARD, VPS51, CSTF2T, MB, MAB21L3, FBXO7, RNF10, INTS3, PITPNA, RUNX1,
COMMD5, LNX1, PCBD1, RAB5B, PTPRR, CSRP2, KMT5C, MAF, CADPS, ATP8B4, ARHGAP10, MTUS1, DNM1, GOLGB1, KLHL12, DIXDC1, SEMA4B, DHX30, SLC25A16, POC1B-GALNT4, EHF, YOD1, TBC1D19, FOLH1, ANP32A,
PGM3, RIMS1, DENND4C, NDUFS4, PIK3AP1, NENF, ITGA4, RPS14, FAAH2, ATG10, CZIB, RASSF6, SEL1L2, ZRANB1, HIF1A, RCHY1, CPLANE1, SPRED2, CACNA1C, NAV3, SHTN1, CDH26, CASP8, IFIT2, CHD9,
SPIC, RABGAP1L, RETREG3, SRP9, BRD10, SEMA3E, H2BC5, SSH2, CPN2, TUBB4B, AMY2B, ATP5PO, LIPA, ANKRD10, TIPARP, FDPS, B3GALNT1, OR51F2, PLEKHH3, KBTBD3, EIF4EBP3, HOXA10, RPL32, LIN54, FBXL18,
HMBS, EFNA5, PFN1, HMGB2, CBR4, FLAD1, DCTPP1, BCAS1, BCO1, SEMA5B, ZNF385A, LEMD3, ZBTB6, IFITM1, DICER1, PLS1, HBP1, ZNF618, SLC27A4, ZNF140, RFX3, ZNF689, MCTS1, ZW10, BCAP29,
MITF, FGD4, PPIP5K2, AGBL5, LCMT1, LRRC31, CYFIP2, ICMT, MRPL17, ZNF764, FAM120A, TRAPPC9, H2AZ2, TCEAL8, NSMAF, RAET1L, STEAP2, HEXD, TJP2, LSM14B, BCAS2, NFIX, PLA2G6, SDHAF4, ZNF418,
ZNF93, DNM2, GAB1, GPR108, AKR1C4, TPD52, TM7SF2, DUT, ENY2, ADRA1A, MYH10, PABPC4L, TDRD1, ISX, WSB2, ATF3, SLC25A22, TRNAU1AP, BMF, YAE1, PIM1, MRPS33, HPS4, CCPG1, CRISP3,
SLC7A8, SDR39U1, ORAI2, ENAH, EMG1, HMGCS1, HNRNPL, MESP1, WDR93, PPP2R1B, RFWD3, MTOR, CIDEB, MED7, NOLC1, NTRK2, SOX4, LSM10, AADAT, TSEN34, PLEKHA1, DLG1, WDR13, UTP11, MTMR10,
DDIT4, FRYL, PPP6R3, USF1, SHC4, TESK2, SGF29, DDA1, LEP, KIF11, ATF7IP, RTRAF, MAST2, PRCC, PSKH2, CDK5RAP2, HDGFL2, ATF4, SPTSSA, COL4A3, JPT2, GSPT1, S100A8, RBM47, ICE1,
FOXP1, MARCHF2, ROR1, TMEM229A, SCAND3, GRIK2, POP1, OGT, USP10, ITSN1, KIF24, PIGO, EML5, TECR, TANK, TTC5, H2AC20, TLR3, TAPBP, RALYL, DHX16, KALRN, ZNF575, LENG9, WWP1,
TRUB2, SPRY1, BOK, DBR1, DIS3L, CDK17, RDH12, SORBS2, GALNT18, SLC22A10, PFAS, TICRR, LARP7, KLHL28, FN1, PRPF40B, TAF1A, COL4A6, RPS23, DDO, PTMA, MCF2L2, DNAJC5B, MID1, ICE2,
SAMD12, PDE4B, WDR36, E4F1, ACOXL, CENPE, TNRC6A, HNRNPD, TCERG1, HLA-DRA, TLNRD1, TFRC, SIL1, MADD, SEC16B, ONECUT2, ZNF43, BBX, COPZ1, PEX2, NUDT9, TPRKB, MCCC2, VWA2, PPP2R2A,
DNAJC2, PMVK, IL33, RHOA, PKD2, TSLIG3C, SYVN1, IGF2BP3, NUTM1, EPRS1, ING1, FASTKD4, PGBD4, RSRC1, SLC4A1, TBC1D21, SOAT1, RBM4, PDSS1, GXYLT2, RPS26, NFKB1, SNX25, VPS54, VPS50,
ANK3, PIP4K2A, SMIM15, RHCG, MRPS10, MS4A6E, SLC26A3, RPRD2, CDK12, LRRC52, DDX60L, NUP93, STK31, SLC17A4, SMAGP, SLC14A2, CCDC14, SP1, KLRK1, ZNF839, TMC2, MYO7B, YWHAE, BTG1, CEP44,
GCSAM, BAZ1A, COA6, ZNF48, SLC35G2, MAX, PAEP, HMGCR, HOOK1, HM13, RANBP9, ADK, UNC79, PWWP2A, PRRC2B, ZC3HAV1, PARS2, MTAP, MPDZ, TARS2, RAB11B, EEF2, TRMO, EPN1, ESYT1,
SCP2, ME1, PHTF2, BMPR1B, KCNIP4, DUSP7, GBF1, TMEM140, HDAC4, DENND1A, NNMT, SLC2A13, POFUT3, ABL1, UTP3, GLI3, CCDC91, GAS2, SYT4, PRMT5, APC, MRPS14, TBC1D8B, PIGT, LDHA,
RANBP2, MATN2, OR4K5, EBNA1BP2, RNF213, EIF2AK3, ATP1B3, KLRC4-KLRK1, PIK3CB, MAP10, BMX, PSMC3, NXPE1, DPP3, POU2F1, COPS7A, RNF225, MRPS23, ZNF772, EIF2B5, LRRC20, GTF2H4, ACP5, BDP1, GALNT12,
RPS29, LYPD6, MYLK4, KDM5C, ANP32E, MALT1, KIFC3, ZSWIM3, UBE2W, WDR74, ING3, SV2A, NUMB, MEF2A, LSM6, COA1, KLF5, SMIM19, MROH9, ACBD5, RNF220, ARID4A, LARP1, EMC9, PTPN21,
RAPGEF4, THUMPD1, EYA2, RPS18, INSL5, MAP2K1, SLC30A10, HEXIM1, RIC8B, ENO4, SYNCRIP, SMARCC2, SPEF2, GABPB2, RMI1, SLC45A4, PRR5, ITPRID1, MNAT1, YPEL2, PLOD2, IFT46, PHF5A, MUC13, IWS1,
SYNE2, TTC3, LGALS3, ELP6, SNRPC, BCKDHB, DMAC2L, VPS33A, RBM14-RBM4, TSHZ1, BCL2L13, PPP2R3A, NWD1, FAIM, UGT2A3, AMOTL2, GARNL3, MACROH2A1, GEMIN8, USP34, MYL6, SLC35B1, RBFOX1, TBC1D10B, DHX15,
TDRKH, BRK1, SYNJ2BP-COX16, ASB5, ZNF512B, IFNAR1, PSMB5, UQCRC2, ITIH4, ITGAM, SEPTIN9, ARMCX5-GPRASP2, PTPRB, PBLD, PAK1, ADAT2, TBC1D2B, TTF2, AKR1D1, WEE1, SLC26A5, ADH1C, EIF4G3, LRRC36, PCBP2,
NADK2, CPNE4, EML6, NEDD4L, GPR156, RAB10, THAP4, COX7A2L, OVGP1, RNF181, COMMD7, MOCS3, PHC2, DCAF13, VPS33B, ZNF768, SYTL5, SRI, DPYSL2, WDFY2, VIRMA, MARCHF10, CRCT1, KMT2D, AGK,
DHCR24, GCNT2, VPS13B, ZFAND6, DHX33, GLO1, NEU1, STRIP1, FNDC3B, ANKS1A, NCOR2, MIA3, ARID5A, RNF182, OSBP, P2RY14, IFRD1, COX7C, MYT1, BLNK, MYO18A, NUP214, ZNF697, DPP9, PKMYT1,
RBMS2, ADCY7, MRPL3, ADD3, BANK1, FEZ1, CABLES1, GCSH, SLC13A3, MRPL24, INTS4, TMEM53, SPMIP10, HPD, RBBP8NL, RCOR1, CENPU, H1-8, PHKB, RIPK1, HNRNPC, UBAC2, ASPH, PLPP4, LAMTOR4,
SHISA5, ESRP2, LUC7L2, FOSL2, MPZL1, SNAP23, ERRFI1, NUSAP1, PLD1, LTV1, COX14, ELAVL2, COPB1, EFCAB14, INPPL1, FRMPD2, CMSS1, MCRS1, ERCC3, PMEPA1, XDH, KIAA0319, DPP10, PJVK, CCDC200,
TTC23, PACSIN3, SPATA7, GSTP1, CCDC82, KRTAP3-3, CBFA2T2, DUSP6, CORO2A, SEMA3C, HMGN4, SNRPB, CHRNA7, RBBP5, POGZ, CMTR2, CLDN8, SRPK2, INPP5A, HTR1A, ALKBH7, DNAJA4, RALGPS1, JMY, TFF1,
SGTA, ATP11C, TYW1, HECTD2, ZNF451, VEPH1, SNX12, HNRNPH1, CDC40, WDR44, DHPS, MYB, MTF2, SLC29A2, CETN3, BEND5, KRTAP3-1, ASB14, ERGIC1, CCN3, PHLPP2, CLNK, MSH2, DNAH5, MTHFD2L,
WASF2, MYH13, HOXA9, UGT2B15, XRCC2, KIZ, IVD, ARHGAP6, PKP1, ZBTB45, TREM1, NREP, PLRG1, ZDHHC7, YJU2, FKBP14, USP30, GCLC, ZNF438, TRAPPC8, LRRC58, ATL1, BBS4, USP40, PLCB4,
TRIQK, METAP2, MIMS2, WBP1L, MAPK9, PBK, TMCO1, ZNF33A, PLCH2, MED19, ZNF426, TIMM44, TBC1D14, PPP1R10, MFSD8, KDM5D, KIFBP, MTIF3, AVPR1A, PSMG2, DOP1B, SBK1, ST6GALNAC6, ABCF1, DIPK2B,
SUPT4H1, WAPL, KNSTRN, GLB1L3, SHB, RBM25, PATJ, ZNF595, CFAP45, MKRN1, COPS4, DMAP1, EPC1, MGST2, ETF1, DUS3L, PM20D2, TTC8, CCRL2, GALNT15, KCTD8, MYO1B, GATA2, SYBU, SOX5,
SH3KBP1, RAB3C, BBS12, CNOT12, GTF3C5, KLC1, MICU1, STRADA, STAT2, UFC1, ABCA12, TLE4, ARFGEF1, URGCP, TCF7, KIAA1217, UVRAG, CDK2AP1, ACAD9, H4C3, HPN, JAKMIP1, TUT1, RPL26, NFATC2,
TRIM33, LTN1, GATB, VCPKMT, LDLR, MRPS16, CLCN3, NVL, PLIN3, DNAJB5, STX19, ZNF280D, COQ7, ARNT, TMPRSS2, COX7A2, KHDC4, CAPS2, NGDN, PRMT9, TPM4, ADGRG1, PLA2G2A, LPIN1, SELENOP,
NPLOC4, SIAH1, ELP1, HDAC1, CKS1B, PLEC, TIAM2, SEC24C, NMNAT2, RAD51C, STPG4, SLC35A4, EPB41, PRKCZ, PTCH1, PREP, LZTFL1, EVI5L, MRPL1, HEXB, LMBR1, ALOXE3, FLNB, A2ML1, FLOT1,
PLXDC1, CXCL9, GPBP1L1, BEST3, NMT1, LRRC49, CAMTA1, BZW2, LPAR6, CCNI, EIF3F, SGSM1, PUS10, ROCK2, SENP7, IRF7, LMBRD1, STAP1, STX3, B4GAT1, C1QTNF1, NUP210L, RABGGTA, PRPF31, ATF6,
WRN, FBXO16, NCSTN, SH3D19, PLD6, PIH1D1, GJB2, SCAMP4, ZBTB10, ERGIC2, CEP350, ZP1, TDP1, KLK10, SGK1, LRP12, HIBADH, SMAD1, ZC3H7A, PIK3C2A, WDSUB1, LARP1B, RAB30, WDCP, LSM5,
PSMD12, SMIM31, HMGN1, PAK3, SFR1, CCR5, MLLT6, PSAP, TFF3, MYBPHL, JUNB, CEP120, SI, TMEM9, UAP1, CLUL1, HOXB6, SLC4A2, ANO6, PHACTR3, CCNB1IP1, TMIGD1, SETD6, ACVR1, ATXN7L1,
RNF169, LPP, CCNG2, COX16, NOD1, PPFIA1, CXCL2, LRTOMT, VPS13D, DMXL1, SEPHS2, ELF3, LIMA1, PDPN, SLC10A5, CACNG4, ACIN1, MLH1, SEZ6L2, LENG1, PLK3, GUCY2F, SHPRH, LTBP1, SALL4,
ARRDC4, FURIN, MAN1A1, REXO5, CALCOCO1, TSLIG3B, CDCA7L, C2CD3, EID2, STARD3, RPS6KC1, RPL19, FAM120AOS, TRIM38, CD83, CLPB, ANKRD40, ESR1, KHSRP, CALD1, ASIC1, JPH2, WHAMM, HOXB8, DNAH12,
DYRK4, ARMC8, ZRANB3, HIKESHI, NHSL1, XRCC5, SCNM1, GOLPH3, EIF4ENIF1, TRIM29, TKTL2, TMPRSS11B, CAMKK2, GMEB2, TBCE, TXN2, STARD5, KNL1, ZNF510, URI1, DCAF1, CNOT1, CRAT, ZFHX3, ADIPOQ,
ADGB, FPGS, GRHL2, DPAGT1, H3-3B, HOXC4, PIF1, EPHX2, HGD, RNF103, ZBTB5, ATG4C, FBXO38, ARIH1, HSD17B11, SMYD3, TNK2, SLIT3, SAC3D1, NRDE2, CTPS1, DIAPH3, FCHO2, ZNF587B

Study: PMID:26457646
